Organism: Homo sapiens
Source: miEAA, miRTarBase mature

microRNAs (6):
hsa-miR-629-3p, hsa-miR-766-3p, hsa-miR-515-5p, hsa-miR-3144-5p, hsa-miR-519e-5p, hsa-miR-3925-3p

microRNA set: CELF5
